GO term: triplex DNA binding
Species: Sus scrofa
Database: Gene Ontology annotations
Description: Binding to a DNA triple helix. The formation of triple helical DNA has been evoked in several cellular processes including transcription, replication, and recombination.
Identifier: GO:0045142
Parent terms: is a DNA binding
Aspect: molecular function
Evidence codes: IEA electronic annotation

Genes annotated directly (2):
- DDX11 (DEAD/H-box helicase 11): enables, IEA
- DHX9 (DExH-box helicase 9): enables, IEA
